# 3',5'-cyclic-GMP phosphodiesterase activity

Organism: Nakaseomyces glabratus CBS 138
Source: Gene Ontology annotations
Aspect: molecular function
Evidence codes: IEA electronic annotation

Catalysis of the reaction: 3',5'-cyclic GMP + H2O = GMP + H+.

Genes annotated directly (1):
- CAGL0H07667g: enables, IEA

Identifier: GO:0047555
Synonyms: 3',5' cyclic-GMP phosphodiesterase activity; cGMP phosphodiesterase activity; cGMP-specific phosphodiesterase activity; cyclic GMP phosphodiesterase activity; guanosine cyclic 3',5'-phosphate phosphodiesterase activity
Parent terms: is a 3',5'-cyclic-nucleotide phosphodiesterase activity
